Organism: Homo sapiens
Source: LncTarD

Positively regulated targets (2):
- HNF1A-AS1 (HNF1A antisense RNA 1): Hepatocellular carcinoma, transcriptional regulation, cell migration(-);cell invasion(-); PMID 29466992
- NR_023387: Renal cell carcinoma, transcriptional regulation, cell proliferation(-);cell migration(-);cell invasion(-);cell metastasis(-);tumor growth(-); PMID 31432508

Regulator (lncRNA or gene): HNF1A (HNF1 homeobox A)
